Gene set: adrenogenital syndrome
Species: Homo sapiens
Database: Harmonizome dataset HPO Gene-Disease Associations
Description: Adrenogenital syndrome is also known as congenital adrenal hyperplasia, which results from disorders of steroid hormone production in the adrenal glands leading to a deficiency of cortisol. The pituitary gland reacts by increased secretion of corticotropin, which in turn causes the adrenal glands to overproduce certain intermediary hormones which have testosterone-like effects. (Human Phenotype Ontology, HP_0000840)
Link: http://compbio.charite.de/hpoweb/showterm?id=HP:0000840
Set type: phenotype
Association: gene-phenotype associations by mapping disease genes to disease phenotypes
Measurement: association by data aggregation

Genes (4):
- CYP11B1 (cytochrome P450 family 11 subfamily B member 1)
- CYP17A1 (cytochrome P450 family 17 subfamily A member 1)
- CYP21A2 (cytochrome P450 family 21 subfamily A member 2)
- STAR (steroidogenic acute regulatory protein)
